Set: ptk2
Organism: Homo sapiens
Source: Harmonizome dataset GeneRIF Biological Term Annotations
Set type: biological term
Association: gene-biological term associations from literature-supported statements describing functions of genes
Measurement: association by literature curation
protein tyrosine kinase 2. This gene encodes a cytoplasmic protein tyrosine kinase which is found concentrated in the focal adhesions that form between cells growing in the presence of extracellular matrix constituents. The encoded protein is a member of the FAK subfamily of protein tyrosine kinases but lacks significant sequence similarity to kinases from other subfamilies. Activation of this gene may be an important early step in cell growth and intracellular signal transduction pathways triggered in response to certain neural peptides or to cell interactions with the extracellular matrix. Several transcript variants encoding different isoforms have been found for this gene, but the full-length natures of only three of them have been determined. [provided by RefSeq, Dec 2010] (NCBI Entrez Gene Database, 5747)

Genes (6):
- RAF1 (Raf-1 proto-oncogene, serine/threonine kinase)
- ERBB2 (erb-b2 receptor tyrosine kinase 2)
- EIF3H (eukaryotic translation initiation factor 3 subunit H)
- PTK2 (protein tyrosine kinase 2)
- YWHAZ (tyrosine 3-monooxygenase/tryptophan 5-monooxygenase activation protein zeta)
- EGFR (epidermal growth factor receptor)
